# mesoderm formation (GO:0001707)

Organism: Mus musculus
Source: miEAA, GO Annotations indirect mature

microRNAs (98):
mmu-miR-27a-3p, mmu-let-7a-5p, mmu-miR-7116-3p, mmu-miR-344e-3p, mmu-miR-297a-5p, mmu-miR-6951-3p, mmu-miR-127-3p, mmu-miR-497b, mmu-miR-362-3p, mmu-miR-3072-3p, mmu-miR-125b-1-3p, mmu-miR-133a-3p, mmu-miR-93-5p, mmu-miR-3473c, mmu-miR-1941-3p, mmu-miR-30a-5p, mmu-miR-34b-5p, mmu-miR-466q, mmu-miR-301b-3p, mmu-miR-340-5p, mmu-miR-18b-5p, mmu-miR-23b-5p, mmu-miR-503-5p, mmu-let-7f-5p, mmu-miR-181a-5p,
mmu-miR-410-3p, mmu-let-7c-5p, mmu-miR-1a-3p, mmu-miR-23b-3p, mmu-miR-30c-5p, mmu-miR-136-5p, mmu-let-7e-5p, mmu-miR-669c-3p, mmu-miR-717, mmu-miR-1943-5p, mmu-miR-344d-3p, mmu-miR-150-5p, mmu-miR-1264-3p, mmu-let-7d-5p, mmu-miR-582-3p, mmu-miR-15a-5p, mmu-miR-686, mmu-let-7b-5p, mmu-miR-466f-3p, mmu-miR-149-5p, mmu-miR-384-3p, mmu-miR-669m-3p, mmu-miR-369-3p, mmu-miR-30e-5p, mmu-miR-129-5p,
mmu-miR-329-3p, mmu-miR-140-3p, mmu-miR-138-5p, mmu-miR-882, mmu-miR-106b-5p, mmu-miR-7b-5p, mmu-miR-741-3p, mmu-miR-3071-5p, mmu-miR-1896, mmu-miR-324-3p, mmu-miR-466n-3p, mmu-miR-200c-3p, mmu-miR-20a-5p, mmu-miR-124-3p, mmu-miR-1199-5p, mmu-miR-467f, mmu-miR-185-5p, mmu-miR-7231-3p, mmu-miR-471-3p, mmu-miR-140-5p, mmu-miR-488-3p, mmu-miR-129-2-3p, mmu-miR-24-3p, mmu-miR-17-5p, mmu-miR-27b-3p,
mmu-miR-223-3p, mmu-miR-362-5p, mmu-miR-541-5p, mmu-miR-129-1-3p, mmu-miR-703, mmu-miR-1961, mmu-miR-29a-3p, mmu-miR-758-3p, mmu-miR-370-3p, mmu-miR-374b-5p, mmu-miR-122-5p, mmu-miR-98-5p, mmu-miR-29b-3p, mmu-miR-26a-5p, mmu-miR-106a-5p, mmu-let-7g-5p, mmu-miR-202-3p, mmu-miR-18a-5p, mmu-miR-5119, mmu-miR-1894-5p, mmu-let-7i-5p, mmu-miR-125b-5p, mmu-miR-3473a
